Organism: Sus scrofa
Source: Gene Ontology annotations
Aspect: biological process
Evidence codes: IBA biological aspect of ancestor; IDA direct assay; IEA electronic annotation; ISS sequence or structural similarity

Genes annotated directly (7):
- ZP3 (zona pellucida glycoprotein 3): involved in, IBA; IEA; ISS
- RLN2 (relaxin 2): involved in, IDA PMID:16926527
- PRSS37 (serine protease 37): involved in, IBA; IEA
- CACNA1H (calcium voltage-gated channel subunit alpha1 H): involved in, IEA
- IQCF1 (IQ motif containing F1): involved in, IBA; IEA
- ZP4 (zona pellucida glycoprotein 4): involved in, IEA
- GLRA1 (glycine receptor alpha 1): involved in, IEA

GO term: positive regulation of acrosome reaction
Any process that activates or increases the frequency, rate or extent of the acrosome reaction.
Identifier: GO:2000344
Parent terms: is a regulation of acrosome reaction; is a positive regulation of reproductive process
Regulates: positively regulates acrosome reaction
